Organism: Homo sapiens
Source: CellMarker 2.0
Tissue: Umbilical cord blood
Condition: normal

Marker genes (1):
- KLRB1 (killer cell lectin like receptor B1): reported as CD161; experiment (PMID 18663128)

Cell type: T helper17 (Th17) cell, Umbilical cord blood
Cell Ontology: CL:0000899
Papers: Human interleukin 17-producing cells originate from a CD161+CD4+ T cell precursor. The Journal of experimental medicine 2008 (PMID 18663128)
